Organism: Rattus norvegicus
Source: Gene Ontology annotations
Aspect: biological process
Evidence codes: IEA electronic annotation; ISO sequence orthology

Genes annotated directly (1):
- Lrrc45 (leucine rich repeat containing 45): involved in, IEA; ISO

GO term: protein localization to centriolar satellite
A process in which a protein is transported to, or maintained in, a location within a centriolar satellite.
Identifier: GO:0120329
Synonyms: protein localisation to centriolar satellite
Parent terms: is a protein localization to centrosome
